# Heat Stress Disorders

Organism: Mus musculus
Source: Rat Genome Database disease ontology annotations
Evidence codes: IEP expression pattern; ISO sequence orthology

A group of conditions that develop due to overexposure or overexertion in excessive environmental heat.

Genes annotated directly (5):
- Hspa1a (heat shock protein family A (Hsp70) member 1A): ISO from CTD PMID:16627676
- Trpv1 (transient receptor potential cation channel, subfamily V, member 1): IEP PMID:32661579
- Il6 (interleukin 6): ISO PMID:23993269
- Trpv4 (transient receptor potential cation channel, subfamily V, member 4): IEP PMID:32661579
- Acadvl (acyl-Coenzyme A dehydrogenase, very long chain): ISO PMID:17374454

Further genes annotated to more specific terms (39):
- Alpl (alkaline phosphatase, liver/bone/kidney)
- Asph (aspartate-beta-hydroxylase)
- Becn1 (beclin 1, autophagy related)
- Cacna1s (calcium channel, voltage-dependent, L type, alpha 1S subunit)
- Cacng1 (calcium channel, voltage-dependent, gamma subunit 1)
- Casq1 (calsequestrin 1)
- Chrna1 (cholinergic receptor nicotinic alpha 1 subunit)
- Chrnd (cholinergic receptor, nicotinic, delta polypeptide)
- Chrng (cholinergic receptor, nicotinic, gamma polypeptide)
- Fos (Fos proto-oncogene, AP-1 transcription factor subunit)
- Gpt (glutamic pyruvic transaminase, soluble)
- Gpx1 (glutathione peroxidase 1)
- Hmgb1 (high mobility group box 1)
- Hsf1 (heat shock factor 1)
- Hsp90aa1 (heat shock protein 90, alpha (cytosolic), class A member 1)
- Hspa4 (heat shock protein family A (Hsp70) member 4)
- Il10 (interleukin 10)
- Il11ra1 (interleukin 11 receptor subunit alpha 1)
- Il1a (interleukin 1 alpha)
- Il1b (interleukin 1 beta)
- Il6ra (interleukin 6 receptor, alpha)
- Jun (Jun proto-oncogene, AP-1 transcription factor subunit)
- Myh3 (myosin, heavy polypeptide 3, skeletal muscle, embryonic)
- Nfkb1 (nuclear factor of kappa light polypeptide gene enhancer in B cells 1, p105)
- Nfkb2 (nuclear factor of kappa light polypeptide gene enhancer in B cells 2, p49/p100)
- Nos1 (nitric oxide synthase 1, neuronal)
- Proc (protein C)
- Pygm (muscle glycogen phosphorylase)
- Rel (Rel proto-oncogene, NFKB subunit)
- Rela (Rela proto-oncogene, NFKB subunit)
- Relb (Relb proto-oncogene, NFKB subunit)
- Ryr1 (ryanodine receptor 1, skeletal muscle)
- Serpinc1 (serine (or cysteine) peptidase inhibitor, clade C (antithrombin), member 1)
- Slc22a12 (solute carrier family 22 (organic anion/cation transporter), member 12)
- Slc8a3 (solute carrier family 8 (sodium/calcium exchanger), member 3)
- Stac3 (SH3 and cysteine rich domain 3)
- Thbd (thrombomodulin)
- Tnf (tumor necrosis factor)
- Trpc1 (transient receptor potential cation channel, subfamily C, member 1)

Identifier: DOID:9001103
Synonyms: Heat Cramp; Heat Cramps; Heat Stress Disorder; Heat Stress Syndrome; Heat Stress Syndromes
Parent terms: is a Wounds and Injuries
Child terms with annotated genes: Heat Stroke (25); Hyperthermia (17)
